Carious teeth
Homo sapiens, Human Phenotype Ontology gene annotations

Caries is a multifactorial bacterial infection affecting the structure of the tooth. This term has been used to describe the presence of more than expected dental caries.

Identifier: HP:0000670
Synonyms: Caries; Cariosity of teeth; Dental caries; Dental cavities; Early dental caries; Frequent caries
Parent terms: is a Abnormality of dental structure

Genes with this phenotype in their diseases (173):
- KDM5A: El Hayek-Chahrour neurodevelopmental disorder (OMIM:620820, 1/9)
- DBR1: Trichothiodystrophy (ORPHA:33364, occasional)
- RBM28: ANE syndrome (ORPHA:157954, frequent); ANE syndrome (OMIM:612079, 5/5)
- LAMA3: Laryngo-onycho-cutaneous syndrome (ORPHA:2407, frequent); junctional epidermolysis bullosa Herlitz type (OMIM:226700)
- PWRN1: Prader-Willi syndrome (OMIM:176270, occasional)
- CDH11: Branchioskeletogenital syndrome (ORPHA:1299, very frequent)
- PWAR1: Prader-Willi syndrome (OMIM:176270, occasional)
- CARS1: Trichothiodystrophy (ORPHA:33364, occasional)
- GTF2IRD1: Williams syndrome (ORPHA:904, occasional)
- GALNS: mucopolysaccharidosis type 4A (OMIM:253000)
- ATP6V1A (ATPase H+ transporting V1 subunit A): Autosomal recessive cutis laxa type 2, classic type (ORPHA:357074, very frequent)
- ATP6V0A2: Wrinkly skin syndrome (ORPHA:2834, very frequent); wrinkly skin syndrome (OMIM:278250); autosomal recessive cutis laxa type 2A (OMIM:219200); 1 more
- SOX9: campomelic dysplasia (OMIM:114290, 1/5)
- IKZF2: ICHAD syndrome (OMIM:621234, 1/1)
- MAPRE2: skin creases, congenital symmetric circumferential, 2 (OMIM:616734)
- SBDS: Shwachman-Diamond syndrome (ORPHA:811, occasional)
- RUNX2: Cleidocranial dysplasia (ORPHA:1452, very frequent)
- CLIP2: Williams syndrome (ORPHA:904, occasional)
- ALPL: adult hypophosphatasia (OMIM:146300); childhood hypophosphatasia (OMIM:241510)
- TBL2: Williams syndrome (ORPHA:904, occasional)
- FAM111A: Autosomal dominant Kenny-Caffey syndrome (ORPHA:93325, frequent)
- FGFR3: lacrimoauriculodentodigital syndrome 2 (OMIM:620192, 3/3); Lacrimoauriculodentodigital syndrome (ORPHA:2363, frequent)
- FERMT1: Kindler syndrome (OMIM:173650, 5/11); Kindler epidermolysis bullosa (ORPHA:2908, frequent)
- HIRA (histone cell cycle regulator): 22q11.2 deletion syndrome (ORPHA:567, frequent)
- NPM1: Dyskeratosis congenita (ORPHA:1775, frequent)
- KLK4: amelogenesis imperfecta type 2A1 (OMIM:204700)
- IFT52: short-rib thoracic dysplasia 16 with or without polydactyly (OMIM:617102, 1/1)
- OCRL: Oculocerebrorenal syndrome of Lowe (ORPHA:534, occasional)
- CCN2: Diffuse cutaneous systemic sclerosis (ORPHA:220393, frequent)
- ATR: familial cutaneous telangiectasia and oropharyngeal predisposition cancer syndrome (OMIM:614564, 7/12)
- NECTIN1: Cleft lip/palate-ectodermal dysplasia syndrome (ORPHA:3253, frequent)
- LIMK1: Williams syndrome (ORPHA:904, occasional)
- BUD23: Williams syndrome (ORPHA:904, occasional)
- ZMYM2 (zinc finger MYM-type containing 2): neurodevelopmental-craniofacial syndrome with variable renal and cardiac abnormalities (OMIM:619522, 1/19)
- USB1: poikiloderma with neutropenia (OMIM:604173, 3/3); Dyskeratosis congenita (ORPHA:1775, frequent)
- CDH3: EEM syndrome (ORPHA:1897, frequent)
- OFD1: orofaciodigital syndrome I (OMIM:311200)
- ERCC8: Cockayne syndrome type 3 (ORPHA:90324, occasional); Cockayne syndrome type 1 (OMIM:216400, 7/9)
- SUFU: Gorlin syndrome (ORPHA:377, occasional)
- CNNM4 (cyclin and CBS domain divalent metal cation transport mediator 4): Jalili syndrome (OMIM:217080, 5/6)
- PEPD: Prolidase deficiency (ORPHA:742, very frequent)
- DKC1 (dyskerin pseudouridine synthase 1): dyskeratosis congenita, X-linked (OMIM:305000); Dyskeratosis congenita (ORPHA:1775, frequent)
- GTF2E2: Trichothiodystrophy (ORPHA:33364, occasional)
- GJA1: Oculodentodigital dysplasia (ORPHA:2710, very frequent); oculodentodigital dysplasia (OMIM:164200)
- SNRPN: Prader-Willi syndrome due to translocation (ORPHA:177907, occasional)
- ARVCF: 22q11.2 deletion syndrome (ORPHA:567, frequent)
- AGA: Aspartylglucosaminuria (ORPHA:93, frequent)
- CCR6: Diffuse cutaneous systemic sclerosis (ORPHA:220393, frequent)
- NOP10: dyskeratosis congenita, autosomal recessive 1 (OMIM:224230); Dyskeratosis congenita (ORPHA:1775, frequent)
- LAMC2 (laminin subunit gamma 2): junctional epidermolysis bullosa Herlitz type (OMIM:226700)
- PAX1: otofaciocervical syndrome 2 (OMIM:615560, 4/4)
- ABL1: congenital heart defects and skeletal malformations syndrome (OMIM:617602, 1/6)
- PGM2L1: neurodevelopmental disorder with hypotonia, dysmorphic facies, and skin abnormalities (OMIM:620191, 2/4)
- SLC24A4: amelogenesis imperfecta hypomaturation type 2A5 (OMIM:615887, 1/1)
- CLCN7: Albers-Schönberg osteopetrosis (ORPHA:53, occasional)
- SLF2: Atelis syndrome 1 (OMIM:620184, 1/7)
- SHOC2: Noonan syndrome-like disorder with loose anagen hair (ORPHA:2701, occasional)
- ARSB: mucopolysaccharidosis type 6 (OMIM:253200, 13/28)
- ELN: Williams syndrome (ORPHA:904, occasional)
- NHP2: dyskeratosis congenita, autosomal recessive 1 (OMIM:224230); Dyskeratosis congenita (ORPHA:1775, frequent)
- DPH5: neurodevelopmental disorder with short stature, prominent forehead, and feeding difficulties (OMIM:620070, 2/5)
- MMP1: Autosomal recessive generalized dystrophic epidermolysis bullosa, severe form (ORPHA:79408, very frequent)
- SNORD115-1: Prader-Willi syndrome (OMIM:176270, occasional)
- RFC2: Williams syndrome (ORPHA:904, occasional)
- STX1A: Williams syndrome (ORPHA:904, occasional)
- LAMB3: junctional epidermolysis bullosa, non-Herlitz type (OMIM:226650, 3/3); junctional epidermolysis bullosa Herlitz type (OMIM:226700)
- TINF2: dyskeratosis congenita, autosomal dominant 1 (OMIM:127550); Dyskeratosis congenita (ORPHA:1775, frequent)
- AP3B1: Hermansky-Pudlak syndrome 2 (OMIM:608233, 2/2)
- RECQL4: Rothmund-Thomson syndrome type 2 (ORPHA:221016, occasional)
- GP1BB: 22q11.2 deletion syndrome (ORPHA:567, frequent)
- ASL: Argininosuccinic aciduria (ORPHA:23, occasional)
- EIF4H: Williams syndrome (ORPHA:904, occasional)
- NCF1: Williams syndrome (ORPHA:904, occasional)
- CDH1: Blepharo-cheilo-odontic syndrome (ORPHA:1997, frequent)
- SEC24C (SEC24 homolog C, COPII component): 22q11.2 deletion syndrome (ORPHA:567, frequent)
- HLA-DRB1: Diffuse cutaneous systemic sclerosis (ORPHA:220393, frequent)
- PTCH2: Gorlin syndrome (ORPHA:377, occasional)
- MBTPS2: Mutilating palmoplantar keratoderma with periorificial keratotic plaques (ORPHA:659, frequent)
- RTEL1 (regulator of telomere elongation helicase 1): Dyskeratosis congenita (ORPHA:1775, frequent)
- GTF2I: Williams syndrome (ORPHA:904, occasional)
- SLC10A7: short stature, amelogenesis imperfecta, and skeletal dysplasia with scoliosis (OMIM:618363, 3/4)
- CTSC: Haim-Munk syndrome (ORPHA:2342, frequent)
- CTSK: pycnodysostosis (OMIM:265800); Pycnodysostosis (ORPHA:763, occasional)
- RBSN: Kariminejad neurodevelopmental syndrome (OMIM:620937, 3/3)
- CAV1: Diffuse cutaneous systemic sclerosis (ORPHA:220393, frequent)
- HERC2: Prader-Willi syndrome (OMIM:176270, occasional)
- EP300: Rubinstein-Taybi syndrome due to EP300 haploinsufficiency (ORPHA:353284, occasional); Rubinstein-Taybi syndrome due to EP300 haploinsufficiency (OMIM:613684, 1/3)
- TRPV3: Mutilating palmoplantar keratoderma with periorificial keratotic plaques (ORPHA:659, frequent)
- B3GALT6: B3GALT6-related spondylodysplastic Ehlers-Danlos syndrome (ORPHA:536467, occasional)
- MKRN3: Prader-Willi syndrome (OMIM:176270, occasional)
- MEGF8: MEGF8-related Carpenter syndrome (OMIM:614976, 1/5)
- TERC: dyskeratosis congenita, autosomal dominant 1 (OMIM:127550); Dyskeratosis congenita (ORPHA:1775, frequent)
- CTC1: Dyskeratosis congenita (ORPHA:1775, frequent)
- MMP13: Metaphyseal chondrodysplasia, Spahr type (ORPHA:2501, frequent)
- ANAPC1: Rothmund-Thomson syndrome type 1 (ORPHA:221008, occasional)
- TBCE: autosomal recessive Kenny-Caffey syndrome (OMIM:244460); Autosomal recessive Kenny-Caffey syndrome (ORPHA:93324, frequent)
- SGMS2: calvarial doughnut lesions-bone fragility syndrome (OMIM:126550)
- GTF2H5: Trichothiodystrophy (ORPHA:33364, occasional); trichothiodystrophy 3, photosensitive (OMIM:616395, 1/3)
- ATP6V1E1: Autosomal recessive cutis laxa type 2, classic type (ORPHA:357074, very frequent)
- FGFR2: LADD syndrome 1 (OMIM:149730, 2/4); Lacrimoauriculodentodigital syndrome (ORPHA:2363, frequent)
- DNAJC30: Williams syndrome (ORPHA:904, occasional)
- APC: familial adenomatous polyposis 1 (OMIM:175100, occasional)
- MPLKIP: Trichothiodystrophy (ORPHA:33364, occasional)
- ERCC3: Trichothiodystrophy (ORPHA:33364, occasional)
- UFD1: 22q11.2 deletion syndrome (ORPHA:567, frequent)
- MAGEL2: Prader-Willi syndrome (OMIM:176270, occasional)
- ALDH3A2: Sjögren-Larsson syndrome (ORPHA:816, very rare)
- PKP1: Ectodermal dysplasia-skin fragility syndrome (ORPHA:158668, occasional)
- LIFR: Stüve-Wiedemann syndrome 1 (OMIM:601559, 3/3)
- GLB1 (galactosidase beta 1): mucopolysaccharidosis type 4B (OMIM:253010)
- SATB1: KOHLSCHUTTER-TONZ SYNDROME-LIKE (OMIM:619229, 2/25)
- PTCH1: Gorlin syndrome (ORPHA:377, occasional)
- COL17A1: Late-onset junctional epidermolysis bullosa (ORPHA:79406, occasional); junctional epidermolysis bullosa, non-Herlitz type (OMIM:226650, 3/3); epidermolysis bullosa, junctional 4, intermediate (OMIM:619787, 1/1)
- TGFB1: Camurati-Engelmann disease (OMIM:131300); Camurati-Engelmann disease (ORPHA:1328, occasional)
- PPP1CB: Noonan syndrome-like disorder with loose anagen hair (ORPHA:2701, occasional)
- WRAP53: Dyskeratosis congenita (ORPHA:1775, frequent)
- VDR: vitamin D-dependent rickets, type 2A (OMIM:277440)
- SLC19A1: immunodeficiency 114 (OMIM:620603, 1/4)
- TBX1: 22q11.2 deletion syndrome (ORPHA:567, frequent)
- SNRPB: cerebrocostomandibular syndrome (OMIM:117650, 1/16)
- COMT: 22q11.2 deletion syndrome (ORPHA:567, frequent)
- TRPS1: trichorhinophalangeal syndrome type I (OMIM:190350)
- IRF5 (interferon regulatory factor 5): Diffuse cutaneous systemic sclerosis (ORPHA:220393, frequent)
- TARS1: Trichothiodystrophy (ORPHA:33364, occasional)
- COG6: Hypohidrosis-enamel hypoplasia-palmoplantar keratoderma-intellectual disability syndrome (ORPHA:363523, frequent); Shaheen Syndrome (OMIM:615328)
- SEC23A: Craniolenticulosutural dysplasia (ORPHA:50814, very frequent); craniolenticulosutural dysplasia (OMIM:607812, 14/14)
- CRLF1: Cold-induced sweating syndrome 1 (OMIM:272430)
- ACD: Dyskeratosis congenita (ORPHA:1775, frequent)
- ADNP: ADNP-related multiple congenital anomalies - intellectual disability - autism spectrum disorder (OMIM:615873, 1/10)
- FGF3: Otodental syndrome (ORPHA:2791, very frequent)
- SFRP4: Pyle disease (ORPHA:3005, frequent); Pyle disease (OMIM:265900)
- RREB1: 22q11.2 deletion syndrome (ORPHA:567, frequent)
- UBE3B (ubiquitin protein ligase E3B): oculocerebrofacial syndrome, Kaufman type (OMIM:244450)
- KRT14: Naegeli-Franceschetti-Jadassohn syndrome (OMIM:161000); Naegeli-Franceschetti-Jadassohn syndrome (ORPHA:69087, occasional)
- SNHG14: Prader-Willi syndrome (OMIM:176270, occasional)
- PLEC: epidermolysis bullosa simplex 5B, with muscular dystrophy (OMIM:226670)
- FKBP6: Williams syndrome (ORPHA:904, occasional)
- RNF113A: Trichothiodystrophy (ORPHA:33364, occasional)
- SNORD116-1: Prader-Willi syndrome (OMIM:176270, occasional)
- MKRN3-AS1: Prader-Willi syndrome (OMIM:176270, occasional)
- PARN: dyskeratosis congenita, autosomal recessive 6 (OMIM:616353, 1/4); Dyskeratosis congenita (ORPHA:1775, frequent)
- IFIH1: Singleton-Merten syndrome 1 (OMIM:182250, 8/9)
- AARS1 (alanyl-tRNA synthetase 1): Trichothiodystrophy (ORPHA:33364, occasional)
- VPS37D: Williams syndrome (ORPHA:904, occasional)
- EFL1: Shwachman-Diamond syndrome (ORPHA:811, occasional)
- ERCC6: Cockayne syndrome type 2 (OMIM:133540, 7/12); Cockayne syndrome type 3 (ORPHA:90324, occasional); cerebrooculofacioskeletal syndrome 1 (OMIM:214150, 1/3)
- COL2A1: Spondyloepimetaphyseal dysplasia congenita, Strudwick type (ORPHA:93346, occasional)
- KMT2D: choanal atresia-athelia-hypothyroidism-delayed puberty-short stature syndrome (OMIM:620186, 1/9)
- JMJD1C (jumonji domain containing 1C): 22q11.2 deletion syndrome (ORPHA:567, frequent)
- CTNND1: Blepharo-cheilo-odontic syndrome (ORPHA:1997, frequent)
- TYMS: Dyskeratosis congenita (ORPHA:1775, frequent)
- DNAJC21: Shwachman-Diamond syndrome (ORPHA:811, occasional)
- ENPP1: hypophosphatemic rickets, autosomal recessive, 2 (OMIM:613312, very rare)
- SCNM1: orofaciodigital syndrome 19 (OMIM:620107, 1/4)
- TCIRG1: autosomal recessive osteopetrosis 1 (OMIM:259700)
- TERT: dyskeratosis congenita, autosomal dominant 1 (OMIM:127550); Dyskeratosis congenita (ORPHA:1775, frequent)
- FGF10: aplasia of lacrimal and salivary glands (OMIM:180920); lacrimoauriculodentodigital syndrome 3 (OMIM:620193, 4/4); Lacrimoauriculodentodigital syndrome (ORPHA:2363, frequent)
- TP63: ectrodactyly, ectodermal dysplasia, and cleft lip-palate syndrome 3 (OMIM:604292); Rapp-Hodgkin syndrome (OMIM:129400, 1/1); EEC syndrome (ORPHA:1896, very frequent)
- TMEM270: Williams syndrome (ORPHA:904, occasional)
- NPAP1: Prader-Willi syndrome (OMIM:176270, occasional)
- TNFSF11: autosomal recessive osteopetrosis 2 (OMIM:259710)
- COX4I2: Exocrine Pancreatic Insufficiency, Dyserythropoietic Anemia, and Calvarial Hyperostosis (OMIM:612714, 3/5)
- COL7A1 (collagen type VII alpha 1 chain): Autosomal recessive generalized dystrophic epidermolysis bullosa, severe form (ORPHA:79408, very frequent); Recessive dystrophic epidermolysis bullosa inversa (ORPHA:79409, frequent); Autosomal recessive generalized dystrophic epidermolysis bullosa, intermediate form (ORPHA:89842, frequent); 2 more
- SLC37A4: Glycogen storage disease due to glucose-6-phosphatase deficiency type Ib (ORPHA:79259, occasional)
- THOC6: THOC6-related developmental delay-microcephaly-facial dysmorphism syndrome (ORPHA:363444, frequent); THOC6-related developmental delay-microcephaly-facial dysmorphism syndrome (OMIM:613680, 4/4)
- BAZ1B: Williams syndrome (ORPHA:904, occasional)
- AKT1: Proteus syndrome (ORPHA:744, occasional)
- CREBBP: Rubinstein-Taybi syndrome due to 16p13.3 microdeletion (ORPHA:353281, occasional); Rubinstein-Taybi syndrome due to CREBBP mutations (ORPHA:353277, occasional)
- GTF2IRD2: Williams syndrome (ORPHA:904, occasional)
- ERCC2: Trichothiodystrophy (ORPHA:33364, occasional)
- SRCAP: Floating-Harbor syndrome (OMIM:136140, 3/5); Floating-Harbor syndrome (ORPHA:2044, occasional)
- PERP: Mutilating palmoplantar keratoderma with periorificial keratotic plaques (ORPHA:659, frequent)
- METTL27: Williams syndrome (ORPHA:904, occasional)

Genes in whose patients this phenotype was looked for and not seen (1):
- LRP6 (LDL receptor related protein 6): autosomal dominant osteopetrosis 4 (OMIM:621449, 0/1)
